# deoxyribonuclease I activity

Organism: Mus musculus
Source: Gene Ontology annotations
Aspect: molecular function
Evidence codes: IBA biological aspect of ancestor; IEA electronic annotation; IMP mutant phenotype; ISO sequence orthology; ISS sequence or structural similarity

Catalysis of the endonucleolytic cleavage of DNA to 5'-phosphodinucleotide and 5'-phosphooligonucleotide end products.

Genes annotated directly (1):
- Dnase1 (deoxyribonuclease I): enables, IMP PMID:15015938; IEA; ISS; IBA; 1 more

Genes annotated directly: enables, IBA (4):
Dicer1, Dnase1l1, Dnase1l2, Dnase1l3

Identifier: GO:0004530
Parent terms: is a DNA endonuclease activity, producing 5'-phosphomonoesters
